# PMC9528698-NIHMS1835045-supplement-Supp Table 27 3.Xlsx-Control TTN-Gene TTN

Organism: Homo sapiens
Source: Enrichr library Rummagene kinases
Set type: gene sets mined from supplementary tables of open-access papers
Resource: https://rummagene.com/

Genes (262):
A4GALT, ABRAXAS1, ACTB, ACTR1B, ADA, ADAMTS9, ADCYAP1R1, AGT, AMPD1, ANGPT2, ANGPTL4, APOD, APOE, APRT, ARF5, ARID5A, ARPC5, ATP1B3, ATP5F1D, AURKAIP1, B2M, B3GAT2, BAD, BCAM, BCL3,
BGN, BHLHE40, BSG, C1R, C1S, C3, C7, CAPN2, CAVIN2, CAVIN3, CCDC85B, CCL2, CD44, CD63, CD9, CDC42EP1, CDK2AP2, CFD, CFL1, CHRD, CISD3, COL6A2, COPB2, COPS6, COXFA4L2,
CRIP1, CSRP1, CYC1, CYGB, DDX39A, DNAJC8, DRC2, EEF2, EHD2, EIF4A1, ELOB, EMILIN1, EMP3, ENPEP, EPS8L1, EXOSC4, FBLIM1, FKBP10, FKBP2, FTL, FXYD5, G0S2, GABBR2, GGT5, GPAT2,
GPER1, GPX3, HAPLN3, HDAC2, HES1, HIC1, HMBS, HNRNPH2, HSD17B10, HSPB1, HSPB6, HYAL2, IFI27, IFI27L1, IFI27L2, IFITM2, IFITM3, ISG15, ISYNA1, JUNB, KANK3, KAT5, KCNJ8, KIFC3, KLF10,
LAMTOR1, LDHA, LGALS1, LMNA, LRP4, LRRC32, LSR, LURAP1L, MAP3K19, MAP3K8, MARCKSL1, MCFD2, MEF2C, MEST, MFGE8, MGST1, MIDN, MNDA, MRGPRF, MRPL32, MSC, MT-ND1, MT-ND2, MT1X, MT2A,
MYH6, NALF1, NAV1, NCKAP5, NDUFA12, NDUFS7, NDUFS8, NGF, NID2, NOP10, NOTCH3, NUBP2, OAZ2, OSBPL10, PACSIN3, PALM, PCOLCE, PDGFRB, PDLIM7, PFAS, PFN1, PGF, PHF5A, PIH1D1, PIP4K2C,
PITPNC1, PLA2G2A, PLAC9, PLAU, PLEKHA7, PLEKHG3, PNRC1, POLR1F, PPP1CA, PRDX4, PSMB4, PSMB5, PTMA, PTMS, PTP4A3, PTPA, PTPRJ, PYHIN1, RAB6B, RACK1, RAD23A, RBFOX1, REM1, REV3L, RHBDD2,
RHOC, RNF24, RPL10A, RPL11, RPL13A, RPL18, RPL23, RPL23A, RPL27A, RPL28, RPL3, RPL37A, RPL37AP8, RPL7, RPL8, RPLP0, RPLP0P6, RPLP1, RPLP2, RPS14, RPS15, RPS18, RPS19, RPS2, RPS25,
RPS5, RPS8, RPSA, RPSA2, S100A11, SEC24D, SELENOM, SERPING1, SERPINH1, SF3B6, SH2D3C, SH3BGRL3, SLC25A39, SLC2A14, SLC2A3, SLC2A4, SLC39A7, SLC47A1, SLC47A2, SLIT3, SNCG, SOCS3, SPON2, SRPX, SSR2,
SSTR2, SSU72, ST3GAL5, STAC, SUSD2, SYNPO2, TAGLN2, TEX14, TFPI, TGFBI, THBS4, TIMP1, TINAGL1, TM4SF1, TMA7, TMA7B, TMED1, TMED9, TMEM147, TMSB10, TNFRSF12A, TNFRSF1A, TOMM22, TP53I11, TPI1,
TPPP3, TPRG1, TRIR, TTYH1, TUBA1B, TUBB, TUBB4B, UBA52, UBXN1, VASN, ZNF22, ZNF521

Study: PMC9528698
